Organism: Homo sapiens
Source: ChEA3 tissue library, pancreas
Content: genes co-expressed with the factor in samples of this tissue

Co-expressed genes (300):
GRIK2, PHYHIPL, UNC79, MYO3A, MAGI2, NPAS3, AGBL4, ANKS1B, PCDH17, EML6, RAB3C, ICA1L, STXBP5, RADX, NRXN1, FGF12, JAKMIP2, MAPK10, APC, HS6ST3, SEMA6D, SLITRK1, PGR, NLGN1, SYT14,
GRIA4, KCNB2, CSRNP3, KSR2, LLNLF-187D8.1, WNK3, RNF180, AKAP6, CACNB2, AMER3, CPEB3, TNR, TMOD2, FMN2, ENPP1, CLCC1, PAK3, ESRRG, FAM171B, MTMR7, SCN3A, FRRS1L, NOL4, NEXMIF, DZIP3,
DPP6, CACNA1A, MTUS2, SGSM1, STXBP5L, NALCN, RNF150, SESN1, TMEM178B, CACNA1D, SNX29, RUFY3, WDFY3, GALNT8, RIMS2, ZNF280B, NOVA1, EPB41L3, MEIS2, EYS, CERKL, SCN3B, SCN8A, NYAP2, EML5,
ENAM, TMEM132D, ETFDH, ENPP2, PEG3, PDE4DIP, TRIM2, CTD-2554C21.2, ARHGEF9, RALGAPA1, ZDHHC15, HCFC2, GRIA2, ELAPOR1, TMEM196, RGS7, GRIA3, RAB3B, FRY, MYT1L, AP3B2, FAR2P2, FAM135B, DMGDH, CPEB1,
TMEM65, ST8SIA3, CPEB4, FAM135A, GNG4, KCND3, KCNJ6, DYNC1I1, ATP8A2, KLHL42, NR3C2, LONRF2, SAR1B, HOOK1, MIA2, RGS17, NFASC, NRCAM, SNAP91, SYT4, HSPA4L, NCAM1, APBA1, DLG2, UBR3,
PARM1, RCAN3, NBEA, A1CF, SNAP25, SERPINA10, ST18, RGPD6, GPR158, INA, HMGCLL1, KCNC1, ARFGEF3, DACH1, TIAM1, SLC4A10, FBXL17, CYP4V2, TDRD6, VWA5A, KCNMA1, PAX6, PRKN, ZFP3, CLASP2,
EPM2AIP1, SH3GL2, RTN1, STXBP4, CHST9, LCORL, ZHX1, SOX6, LINGO2, AC026369.1, PLPPR4, PRLHR, KCNN3, DOCK3, VLDLR, GNAI1, KIF5A, ZNF268, ANKEF1, SERTAD4BP, ATRNL1, FNDC3A, PDE3B, SETBP1, NAP1L3,
TMEM200A, CLOCK, NIM1K, MAP2, MARK1, ROR1, UNC80, CEP126, GABRB3, TTBK2, CHRNB2, TMEM33, ARID5B, KIAA0319, TBC1D30, MAP3K15, SLC25A53, MLIP, DCAF10, DHFR2, YIPF6, TBC1D19, SPATA7, PDE8B, SCG3,
RCAN2, CALM1, SSBP2, ZC3H10, HECTD2, WDR7, SLC22A15, AK7, PKD2, GDAP1, SVOP, ITPR1, PBX3, EPM2A, AC010980.2, RAB3GAP2, TTC8, TMX4, GALNT13, TRIM9, ELL2, PLEKHA1, CFAP107, TMED8, FAXC,
MIGA1, SLC41A2, FZD3, NMNAT2, DNAH12, ARHGAP44, STXBP6, KIF5C, CELF4, ILDR2, PPM1K, TMEM236, CADPS, KCNIP1, FBXO3, GPLD1, DIRAS2, PLPP5, RAB3IP, STX12, ASTN1, ZNF483, ABCA5, SEC24D, LRP2BP,
PLAGL1, DYNLT3, SYP, PPM1H, VPS13C, KL, ZBTB41, SPTB, ABHD18, GRM7, SOX5, ETV1, AKAP11, SDC2, ZNF254, ZNF570, SNTG1, ZNF843, HTR1F, ANKH, PIAS2, POLK, CDS2, ELAVL4, SSTR2,
KIF3A, TXNDC15, DNAJC24, SLC7A14, ARMCX4, PCDHA5, SLC9D1, THRB, KIF13A, PPP2R2B, CAPN7, SLC24A2, KIF21A, RASGEF1B, ASB8, CPNE4, RGS22, BTBD3, SLC16A9, VWDE, IRAK1BP1, ZNF652, ZNF135, SERAC1, KATNAL1

Transcription factor: FOXP2 (forkhead box P2)
